Organism: Homo sapiens
Source: Enrichr library Rummagene transcription factors
Set type: gene sets mined from supplementary tables of open-access papers
Resource: https://rummagene.com/

Genes (22):
TBL2, CRABP2, TIMM44, HINT1, CD248, COL4A1, MCAM, SGCD, PSMD4, FBLN2, LYPLA2, PIN1, RPS6KA3, ARL3, EIF4H, AP2M1, TSNAX, LAMA4, ZC3HAV1L, PON1, PDLIM5, CARS1

Set: PMC9512672-mmc3.xlsx-EC2 Exclusive proteins-Unnamed 11 TCF15
Study: PMC9512672
